Organism: Homo sapiens
Source: Enrichr library DisGeNET
Set type: genes associated with a disease
Resource: https://www.disgenet.org

Genes (14):
CCDC88A DCC EZR GUCY2C HTRA3 IGFBP3 KPNA2 MIR21 PEBP1 PLA2G4C RET TCF12 TLR3 UCHL1

Set: Stage II Colorectal Cancer
